neural crest cell differentiation
Homo sapiens, Gene Ontology annotations

The process in which a relatively unspecialized cell acquires specialized features of a neural crest cell.

Identifier: GO:0014033
Parent terms: is a mesenchymal cell differentiation; is a stem cell differentiation
Child terms with annotated genes: neural crest cell development (40); neural crest cell fate commitment (5); cardiac neural crest cell differentiation involved in heart development (7)
Aspect: biological process
Evidence codes: IDA direct assay; IEA electronic annotation; IMP mutant phenotype; ISS sequence or structural similarity; NAS non-traceable author statement

Genes annotated directly (8):
- CUL1 (cullin 1): involved in, NAS PMID:30190310
- FBXL17 (F-box and leucine rich repeat protein 17): involved in, NAS PMID:30190310; ISS
- HTR2B (5-hydroxytryptamine receptor 2B): involved in, ISS; IEA
- LRP6 (LDL receptor related protein 6): involved in, IDA PMID:11029007
- MEF2C (myocyte enhancer factor 2C): involved in, ISS PMID:21610032
- OTUD5 (OTU deubiquitinase 5): involved in, IMP PMID:33523931
- RBX1 (ring-box 1): involved in, NAS PMID:30190310
- SKP1 (S-phase kinase associated protein 1): involved in, NAS PMID:30190310

Genes annotated directly: involved in, IEA (4):
EDNRA, EDN1, SIX1, FRZB

Complexes and other annotated entities (1):
- SCF E3 ubiquitin ligase complex, FBXL17 variant: involved in, NAS PMID:30190310

Further genes annotated to more specific terms (40):
ARB2A CDC42 CDH2 CORO1C CYP26C1 ERBB4 FGF12 FN1 FOLR1 GDNF GFAP GSC HAND2 JAG1 KBTBD8 KLHL12 NOLC1 NRG1 NRP1 NRP2 NRTN PDCD6 PEF1 PHACTR4 PHOX2B
PITX2 RADIL SEMA3A SEMA3C SEMA3D SEMA3F SHH SNAI2 SOX10 SOX8 SOX9 TAPT1 TBX1 TCOF1 WNT8A
